Transcription factor: hmg-11 (HMG)
Species: Caenorhabditis elegans
Database: TFLink, small- and large-scale evidence

Targets (88):
- aco-2 (putative aconitate hydratase, mitochondrial)
- arf-6 (ADP-ribosylation factor 6)
- arrd-19 (Arrestin C-terminal-like domain-containing protein)
- atp-1 (ATP synthase subunit alpha, mitochondrial)
- cap-2 (F-actin-capping protein subunit beta)
- ccdc-47 (PAT complex subunit CCDC47)
- cct-1 (T-complex protein 1 subunit alpha)
- cdk-9 (putative cyclin-dependent kinase 9)
- cec-5 (Chromo domain-containing protein)
- cJTB-like
- clec-53 (C-type lectin domain-containing protein)
- col-72 (Col_cuticle_N domain-containing protein;Collagen triple helix repeat protein)
- ctf-4 (WDHD1/CFT4 second beta-propeller domain-containing protein)
- cyc-2.1 (Cytochrome c 2.1)
- ddp-1 (Mitochondrial import inner membrane translocase subunit Tim8)
- dld-1 (Dihydrolipoyl dehydrogenase, mitochondrial)
- dpy-22 (Mediator of RNA polymerase II transcription subunit 12)
- drr-2 (RRM domain-containing protein)
- eef-1A.1 (Elongation factor 1-alpha)
- eef-1B.1 (putative elongation factor 1-beta/1-delta 1)
- eef-1G (putative elongation factor 1-gamma)
- ekl-4 (DNA methyltransferase 1-associated protein 1)
- gei-6 (GEX Interacting protein)
- gmps-1 (putative GMP synthase)
- hach-1 (3-hydroxyisobutyryl-CoA hydrolase, mitochondrial)
- hmg-6 (HMG box domain-containing protein)
- hpo-9 (BTB/POZ domain-containing protein 9)
- htz-1 (Histone H2A.V)
- hxk-2 (Phosphotransferase)
- hyls-1 (Centriolar and ciliogenesis-associated protein hyls-1;Hydrolethalus syndrome protein 1 homolog)
- idhg-1 (Isocitrate dehydrogenase)
- ifet-1 (Translational repressor ifet-1)
- ify-1 (Securin-like protein)
- ipla-6 (PNPLA domain-containing protein)
- jtr-1 (Protein JTB)
- krr-1 (KRR1 small subunit processome component)
- kvs-3 (BTB domain-containing protein)
- larp-1 (La-related protein 1)
- mans-3 (alpha-1,2-Mannosidase)
- mcrs-1 (FHA domain-containing protein)
- mif-4 (Macrophage migration inhibitory factor)
- mig-5 (Segment polarity protein dishevelled homolog mig-5)
- mlcd-1 (Malonyl-CoA decarboxylase, mitochondrial)
- mrpl-28 (Large ribosomal subunit protein bL28m)
- mtcu-2 (Protein MTO1 homolog, mitochondrial)
- ndk-1 (Nucleoside diphosphate kinase)
- nmad-1 (DNA N6-methyl adenine demethylase)
- nol-10 (NUC153 domain-containing protein)
- ntl-11 (CCR4-NOT transcription complex subunit 11;uncharacterized protein)
- pabp-2 (RRM domain-containing protein)
- rbc-2 (WD_REPEATS_REGION domain-containing protein)
- rfc-4 (Replication factor C subunit 4)
- rpl-11.2 (Large ribosomal subunit protein uL5B)
- rpl-14 (Large ribosomal subunit protein eL14)
- rpl-18A (Large ribosomal subunit protein eL20)
- rpl-22 (Large ribosomal subunit protein eL22)
- rpl-3 (Large ribosomal subunit protein uL3)
- rpl-7A (Large ribosomal subunit protein eL8)
- rpn-11 (26S proteasome non-ATPase regulatory subunit 14)
- rps-12 (Small ribosomal subunit protein eS12)
- rps-20 (Small ribosomal subunit protein uS10)
- rps-3A (Small ribosomal subunit protein eS1)
- rps-4 (Small ribosomal subunit protein eS4)
- rtfo-1 (RNA polymerase-associated protein RTF1 homolog)
- scc-2 (Nipped-B-like protein scc-2)
- set-16 (PHD-type domain-containing protein)
- set-21 (SET domain-containing protein)
- set-26 (Histone-lysine N-methyltransferase set-26)
- ska-3 (Spindle and Kinetochore-Associated protein homolog)
- sop-2 (Polycomb protein sop-2;SAM domain-containing protein)
- spcs-3 (Signal peptidase complex subunit 3)
- spe-39 (Spermatogenesis-defective protein 39)
- spe-48 (UBA domain-containing protein)
- spn-4 (RRM domain-containing protein)
- sre-23 (Serpentine Receptor, class E (Epsilon))
- srh-16 (Serpentine Receptor, class H)
- srh-89 (Serpentine Receptor, class H)
- srpa-68 (Signal recognition particle subunit SRP68)
- sym-4 (WD repeat-containing protein 44)
- tasp-1 (TASPase homolog)
- ttc-7 (TPR_REGION domain-containing protein;Tetratricopeptide repeat protein 7 N-terminal domain-containing protein)
- twk-5 (Potassium channel domain-containing protein)
- uba-5 (Ubiquitin-like modifier-activating enzyme 5)
- uggt-1 (UDP-Glucose Glycoprotein glucosylTransferase)
- unc-85 (putative histone chaperone asf-1)
- usp-39 (Ubiquitin carboxyl-terminal hydrolase 39)
- wapl-1 (WAPL domain-containing protein;Wings apart-like protein homolog 1)
- wip-1 (WH2 domain-containing protein)
